# seminoma

Organism: Homo sapiens
Source: Harmonizome dataset DISEASES Text-mining Gene-Disease Association Evidence Scores
Set type: disease
Association: gene-disease associations from automated text-mining of biomedical literature
Measurement: association by text-mining

A germinoma that has_material_basis_in cells that make sperm and eggs. (Human Disease Ontology, DOID_4440)

Genes (242):
AFP, ALPG, ALPP, ALPL, SOX17, SALL4, SAGE1, GARIN1A, POU5F1, NANOG, KIT, SOX2, SLC43A1, MAGEA4, TESK1, NANOS3, ALPI, NRM, SPATA12, GPER1, SPRY4, DMRT1, ENTPD6, TSKS, AP2A1,
ZNF354A, DNMT3L, ENO2, GRB7, PDPN, MEG3, PTPN23, TEKT1, INHA, TP53, GDF3, TFAP2C, TSPY1, CT45A1, SLC17A5, PNMA2, CSH1, H3-5, RNF20, TSPY3, TSPY10, CSH2, CGB3, EIF3C, CGB8,
COX7A1, ZNF135, ZNF91, SMUG1, RAB39B, MAGEC1, NLRP7, DNAAF1, NANOS2, GAGE12G, BAK1, CCND2, PRMT5, GAGE12I, ATF7IP, LHCGR, TDRD1, FGF4, CTAG1A, ACVR1B, PIWIL4, PTPRC, SNED1, CTAG1B, PODXL,
PIWIL1, KITLG, GPC3, MMP16, DNMT3B, ABCB9, PATZ1, HSD17B4, MCFD2, MAGEA3, WDR77, GAGE12F, TEAD4, PAX8, SLC5A7, CDKN2D, RNF112, PFKP, MYCL, SYNPO2, DDX3Y, DRD1, TTC12, POU5F1B, NUTM1,
LUZP4, NASP, ESR2, CALB2, CLEC1B, TCL1A, NXF2, NXF2B, PCNA, SYCP1, UTF1, CD68, EPB41L3, CCNA1, STRA8, STK24, GDNF, AR, FTL, FTH1, PIWIL2, FBXO44, NME1, IGFALS, CCDC6,
PRSS50, INSL3, HSD17B1, IGF2, DNMT3A, LRRC4C, YBX2, HSPH1, HRAS, ART3, CYP26B1, LDHA, YBX3, LDHC, UVRAG, WT1, CLDN6, AP2B1, RALB, SRY, PROK1, FGFR3, GAGE1, ESRRB, KRT5,
KRAS, GIPC1, NR5A1, RAD17, SYP, JUP, HMGA1, DDX47, ESR1, PDGFRA, HSF4, LIF, RAB25, CLEC11A, FRMD6, AHRR, SLC22A3, DDX1, KRT18, GFRA1, LACTB, IFNGR2, MGAT5, YWHAB, CHGA,
RALA, PDE11A, LGALS1, DAZL, CCNA2, BRD2, TMEM245, KRT7, RRAS, EOMES, GCNT1, TET1, LEMD3, CD4, CA9, EEF1A2, TFDP3, FUT4, NME2, ACP3, POU2AF1, OXA1L, STK26, TPD52, DSP,
NDUFA5, HSD17B1P1, OCM2, AURKAIP1, KMO, MXI1, ZNF85, SPRY2, DAZ1, TDG, OCM, C1QBP, BCAM, HMMR, SLURP1, ING1, GGN, XAF1, TOP2B, RGN, FRY, HSPE1, HLA-A, GNG8, CORIN,
PSMD10, CDH1, APAF1, DAZ2, SMAD6, ELF3, GJA1, ADGRV1, PTPN13, ADGRA3, DDX19B, LIPE, FADD, XPA, CDX2, MNX1, MAP2
